Organism: Danio rerio
Source: Alliance of Genome Resources disease annotations
Evidence codes: IEA electronic annotation

Associated genes (3):
- kitb (KIT proto-oncogene, receptor tyrosine kinase b): marker via orthology, IEA based on KIT (Hsa)
- cdkn2 (cyclin dependent kinase inhibitor 2): marker via orthology, IEA based on CDKN2A (Hsa)
- kita (KIT proto-oncogene, receptor tyrosine kinase a): marker via orthology, IEA based on KIT (Hsa)

Disease: uterine carcinosarcoma
A uterine body mixed cancer that has material basis in both endometrial carcinoma and sarcoma.
Identifier: DOID:6171
Synonyms: Carcinosarcoma of uterus; malignant mixed mesodermal (Mullerian) tumor; malignant mixed Mullerian tumor; Malignant mixed Mullerian tumour of uterus; mixed mesodermal (Mullerian) tumor; mixed mullerian sarcoma of uterus
Parent terms: is a uterine body mixed cancer; is a carcinosarcoma
